Set: Disorder Of Achilles Tendon
Species: Homo sapiens
Database: Harmonizome dataset DisGeNET Gene-Disease Associations
Link: https://www.disgenet.org/browser/0/1/0/C3840085
Set type: disease
Association: gene-disease associations curated from genetic association studies
Measurement: genetic association by data aggregation from genome-wide association and other genetic association studies

Genes (32):
ACAN BGN CASP8 COL11A1 COL11A2 COL1A1 COL27A1 COL5A1 COMP DNAAF1 ELN FBN2 GDF5 IL1B IL1RN IL6 ISYNA1 MAVS MMP3 MPP7 NOS2 NOS3 NR5A2 RTL1 SETMAR
TAC1 THBS2 TIMP2 TLR2 TLR4 TNC VEGFA
